Structure: umbilical vein embryonic part
Species: Mus musculus
Database: Alliance of Genome Resources curated wild-type expression
Identifier: EMAPA:16243
Parent terms: part of venous system; part of umbilical vein
Aspect: anatomical structure

Genes expressed here (4):
- Adgrg6 (adhesion G protein-coupled receptor G6): (TS20, knock-in reporter) PMID:31215653
- Aff1 (AF4/FMR2 family, member 1): (TS17, RNA in situ) PMID:9365243
- Col6a1 (collagen, type VI, alpha 1): (TS23, immunohistochemistry) PMID:29196262; (TS19, immunohistochemistry) PMID:29196262
- Fn1 (fibronectin 1): (TS23, immunohistochemistry) PMID:29196262
